Gene set: pseudopodium (GO:0031143)
Species: Caenorhabditis elegans
Database: WormEnrichr library GO Cellular Component GeneRIF
Set type: genes linked to the term through PubMed papers that mention both

Genes (23):
- sem-5 (Sex muscle abnormal protein 5)
- epn-1 (ENTH domain-containing protein)
- chc-1 (putative clathrin heavy chain 1)
- age-1 (Phosphatidylinositol 3-kinase age-1)
- abl-1 (F-actin binding domain-containing protein;Tyrosine-protein kinase;Tyrosine-protein kinase abl-1)
- ina-1 (Integrin alpha ina-1)
- ced-10 (Ras-related protein ced-10)
- unc-40 (Netrin receptor unc-40)
- unc-112 (Protein unc-112)
- rack-1 (Small ribosomal subunit protein RACK1)
- unc-34 (VASP tetramerization domain-containing protein;VASP_tetra domain-containing protein;WH1 domain-containing protein)
- rin-1 (Protein kinase domain-containing protein;Protein sprint;Rab-GAP TBC domain-containing protein;SH2 domain-containing protein;TLDc domain-containing protein;VPS9 domain-containing protein)
- unc-6 (Netrin unc-6)
- src-1 (Tyrosine protein-kinase src-1)
- unc-115 (Actin-binding lim zn-finger protein limatin involved in axon guidance)
- uig-1 (PH domain-containing protein;Protein vav)
- wve-1 (WH2 domain-containing protein;Wiskott-Aldrich syndrome protein family member)
- pat-3 (Integrin beta pat-3)
- rhgf-1 (Guanine nucleotide exchange factor)
- cdc-42 (Cell division control protein 42 homolog)
- mig-10 (Abnormal cell migration protein 10)
- unc-5 (Netrin receptor unc-5)
- clr-1 (Receptor-type tyrosine-protein phosphatase;protein-tyrosine-phosphatase)
